Disease: bladder squamous cell carcinoma
Species: Mus musculus
Database: Alliance of Genome Resources disease annotations
Description: A carcinoma of bladder that is manifested in squamous cells of the bladder.
Identifier: DOID:3742
Parent terms: is a squamous cell carcinoma; is a bladder carcinoma
Evidence codes: IEA electronic annotation

Associated genes (1):
- Pten (phosphatase and tensin homolog): marker via orthology, IEA based on PTEN (Hsa)
